# ureter urothelium development

Organism: Bos taurus
Source: Gene Ontology annotations
Aspect: biological process
Evidence codes: IEA electronic annotation; ISS sequence or structural similarity

The process whose specific outcome is the progression of the urothelium of the ureter over time, from its formation to the mature structure. The urothelium is an epithelium that makes up the epithelial tube of the ureter.

Genes annotated directly (1):
- OSR1 (odd-skipped related transcription factor 1): involved in, ISS; IEA

Identifier: GO:0072190
Synonyms: ureter epithelium development
Parent terms: is a epithelium development; part of ureter development
